st6galnac1
Homo sapiens, Harmonizome dataset GeneRIF Biological Term Annotations

ST6 (alpha-N-acetyl-neuraminyl-2,3-beta-galactosyl-1,3)-N-acetylgalactosaminide alpha-2,6-sialyltransferase 1. Glycosylation of proteins affects cell-cell interaction, interactions with the matrix, and the functions of intracellular molecules. ST6GALNAC1 transfers a sialic acid, N-acetylneuraminic acid (NeuAc), in an alpha-2,6 linkage to O-linked GalNAc residues. The cancer-associated sialyl-Tn (sTn) antigen is formed by ST6GALNAC1-catalyzed sialylation of GalNAc residues on mucins (Ikehara et al., 1999 [PubMed 10536037]; Sewell et al., 2006 [PubMed 16319059]).[supplied by OMIM, Mar 2008] (NCBI Entrez Gene Database, 55808)

Set type: biological term
Association: gene-biological term associations from literature-supported statements describing functions of genes
Measurement: association by literature curation

Genes (2):
- C1GALT1 (core 1 synthase, glycoprotein-N-acetylgalactosamine 3-beta-galactosyltransferase 1)
- ST6GALNAC1 (ST6 N-acetylgalactosaminide alpha-2,6-sialyltransferase 1)
